hexose transmembrane transport
Drosophila melanogaster, Gene Ontology annotations

The process in which hexose is transported across a membrane. Hexoses are aldoses with a chain of six carbon atoms in the molecule.

Identifier: GO:0008645
Parent terms: is a monosaccharide transmembrane transport
Child terms with annotated genes: fructose transmembrane transport (1); galactose transmembrane transport (1); hexose import across plasma membrane (1); D-glucose transmembrane transport (7)
Aspect: biological process
Evidence codes: IEA electronic annotation; ISS sequence or structural similarity

Genes annotated directly: involved in, IEA (6):
- Glut1 (Glucose transporter 1)
- sut3 (sugar transporter 3)
- sut1 (sugar transporter 1)
- CG14605 (uncharacterized protein)
- CG7882 (uncharacterized protein)
- sut2 (sugar transporter 2)

Genes annotated directly: involved in, ISS (6):
CG32053 CG32054 CG6901 CG17929 CG17930 Srg2

Further genes annotated to more specific terms (8):
CG31100, Glut3, MFS3, nebu, pippin, Smvt, Tret1-1, Ugalt
